Organism: Homo sapiens
Source: miEAA, NPInter mature

microRNAs (19):
- hsa-miR-208a-3p
- hsa-miR-577
- hsa-miR-208b-3p
- hsa-miR-499a-3p
- hsa-miR-382-5p
- hsa-miR-582-3p
- hsa-miR-320b
- hsa-miR-4321
- hsa-miR-34b-3p
- hsa-miR-570-3p
- hsa-miR-185-3p
- hsa-miR-562
- hsa-miR-146b-5p
- hsa-miR-182-3p
- hsa-miR-143-3p
- hsa-miR-155-3p
- hsa-miR-146a-3p
- hsa-miR-7153-5p
- hsa-miR-4644

microRNA set: STAU2
